Gene set: GOBP_REGULATION_OF_DENDRITIC_SPINE_MORPHOGENESIS
Species: Homo sapiens
Database: MSigDB 2026.2.Hs, GO biological process
Description: regulation of dendritic spine morphogenesis
Exact source: GO:0061001

Members (45):
- ABI2 (abl interactor 2)
- ABI3 (ABI family member 3)
- ARC (activity regulated cytoskeleton associated protein)
- ARHGAP32 (Rho GTPase activating protein 32)
- ARHGAP33 (Rho GTPase activating protein 33)
- ARHGAP44 (Rho GTPase activating protein 44)
- ARMCX5-GPRASP2 (ARMCX5-GPRASP2 readthrough)
- BAIAP2 (BAR/IMD domain containing adaptor protein 2)
- CAMK2B (calcium/calmodulin dependent protein kinase II beta)
- CAPRIN1 (cell cycle associated protein 1)
- CAPRIN2 (caprin family member 2)
- CDK5 (cyclin dependent kinase 5)
- CDK5R1 (cyclin dependent kinase 5 regulatory subunit 1)
- CFL1 (cofilin 1)
- CUX2 (cut like homeobox 2)
- DBN1 (drebrin 1)
- DHX36 (DEAH-box helicase 36)
- DTNBP1 (dystrobrevin binding protein 1)
- EEF2K (eukaryotic elongation factor 2 kinase)
- EFNA1 (ephrin A1)
- EPHA4 (EPH receptor A4)
- EPHB2 (EPH receptor B2)
- GPRASP3 (G protein-coupled receptor associated sorting protein family member 3)
- GRM5 (glutamate metabotropic receptor 5)
- IL1RAPL1 (interleukin 1 receptor accessory protein like 1)
- KIF1A (kinesin family member 1A)
- LRP8 (LDL receptor related protein 8)
- LRRK2 (leucine rich repeat kinase 2)
- LZTS3 (leucine zipper tumor suppressor family member 3)
- MAPRE3 (microtubule associated protein RP/EB family member 3)
- NGEF (neuronal guanine nucleotide exchange factor)
- NLGN1 (neuroligin 1)
- PAFAH1B1 (platelet activating factor acetylhydrolase 1b regulatory subunit 1)
- PDLIM5 (PDZ and LIM domain 5)
- PPFIA2 (PPFI scaffold protein A2)
- PTPRD (protein tyrosine phosphatase receptor type D)
- RELN (reelin)
- SHANK3 (SH3 and multiple ankyrin repeat domains 3)
- SIPA1L1 (signal induced proliferation associated 1 like 1)
- SLC30A1 (solute carrier family 30 member 1)
- SMAD3 (SMAD family member 3)
- SRCIN1 (SRC kinase signaling inhibitor 1)
- STAU2 (staufen double-stranded RNA binding protein 2)
- TANC2 (tetratricopeptide repeat, ankyrin repeat and coiled-coil containing 2)
- ZDHHC15 (zDHHC palmitoyltransferase 15)
